# Irf8 (interferon regulatory factor 8) (part 3 of 5)

Organism: Mus musculus
Source: UniBind robust binding sites
Method: ChIP-seq peaks with a well-placed motif match, within 1000 bases of a transcription start site; from most of the collection's experiments

Genes with a site, most supported first, continued:
ENSMUSG00000115563, Rad21, Mtbp, Mrpl13, Gm7595, Washc5, Efr3a, ENSMUSG00000101132, Plec, Mroh1, Fbxl6, Slc52a2, Tonsl, Lrrc24, Cyth4, Gga1, Maff, Mief1, Atf4, A430088P11Rik, Mrtfa, 4930483J18Rik, Zc3h7b, Xrcc6, Desi1,
Ccdc134, Serhl, Rrp7a, Gm49463, Atxn10, Gm49539, Cdpf1, Ttc38, Trabd, 1810021B22Rik, ENSMUSG00000086160, Pced1b, Cacnb3, Lmbr1l, ENSMUSG00000100084, Gm49474, Letmd1, ENSMUSG00000097827, Dazap2, ENSMUSG00000097093, Galnt6, Slc4a8, Sp1, Cbx5, Gpr84,
Zfp597, Trap1, Eef2kmt, ENSMUSG00000076258, Rsl1d1, 2610020C07Rik, Gspt1, Mir1945, Snx29, Tmem191, B3gnt5, Yeats2, Eif2b5, Gm18769, Senp2, Tra2b, Eif4a2, Cldn1, Ccdc50, Ppp1r2, Ncbp2, Ncbp2as2, Wdr53, Fbxo45, Rubcn,
Umps, Hspbap1, Wdr5b, Gtpbp8, Nfkbiz, Zbtb11, ENSMUSG00000102101, Pcnp, Arl13b, Zfp654, Cggbp1, Gm30726, Hemk2, Rwdd2b, Il10rb, Gm49626, Mir6367, Itsn1, Get1, Mas1, Wdr27, 1600012H06Rik, Tbp, Zfp160, Zfp994,
Zfp213, Tbl3, Nme3, Chtf18, Rpusd1, Antkmt, Gm50275, Crebrf, Bnip1, Itpr3, Gm26724, ENSMUSG00000066170, ENSMUSG00000097714, Stk38, Gm50019, Zfp871, ENSMUSG00000091968, Cyp4f41-ps, Zfp472, Rxrb, Hspa1b, Abhd16a, H2-Q10, Or5v1b, Cenpq,
Mmut, Rcan2, Enpp4, Supt3, Nfkbie, Mrps18a, Polr1c, Yipf3, Srf, Mrps10, Tfeb, Trem3, Oard1, Rftn1, ENSMUSG00000103753, Yju2, Gm16712, Sema6b, Ticam1, Micos13, Gm49887, Gm11110, Man2a1, Ralbp1, ENSMUSG00000117335,
Twsg1, Ndc80, Mettl4-ps1, Xdh, Birc6, Dhx57, Morn2, Lrpprc, Prepl, Camkmt, Pigf, Cript, Calm2, ENSMUSG00000088480, ENSMUSG00000117359, Rock1, Mib1, Rmc1, Npc1, Nol4, Slc25a46, ENSMUSG00000092124, Sft2d3, Gm49966, Map3k2,
Ercc3, Etf1, Spry4, ENSMUSG00000118257, Gm50397, Yipf5, Pggt1b, Snx2, Iigp1, Hmgxb3, Slc26a2, Malt1, ENSMUSG00000091695, ENSMUSG00000088659, Gm26202, Ier3ip1, ENSMUSG00000117732, ENSMUSG00000117813, Zfp236, Gm10524, Kdm2a, Rhod, A930001C03Rik, Pcx, Rbm4b,
Dpp3, Mrpl11, Rab1b, Snx32, Scyl1, Vps51, Otub1, Cox8a, ENSMUSG00000108414, Hnrnpul2, Snora57, 1810009A15Rik, Mir5136, Gm49416, Tut1, Incenp, ENSMUSG00000118100, Ms4a15, Ms4a1, Gm28935, Psat1, D030056L22Rik, Anxa1, Klf9, Rfx3,
Cdc37l1, Pdcd1lg2, Gm47735, A330032B11Rik, Kif11, Zfp518a, Mir8092, Frat1, Pgam1, Marveld1, R3hcc1l, Sfxn3, Poll, Dpcd, Armh3, 4930505N22Rik, Nolc1, Smndc1, ENSMUSG00000117768, ENSMUSG00000110210, Grk5, Camk1d, Usp6nl, ENSMUSG00000118578, Rsu1,
Gm13270, Vim, Mllt10, Dnajc1, Enkur, Thnsl1, Ehmt1, Dph7, Pnpla7, Mrpl41, Tor4a, Tprn, Fut7, Paxx, Dnlz, ENSMUSG00000086779, Card9, Pmpca, Entr1, Sec16a, 0610009E02Rik, Notch1, Gbgt1, Tsc1, Ddx31,
Gtf3c4, Gm13393, Coq4, Trub2, Urm1, Gle1, Zer1, BC005624, Usp20, Fnbp1, Gm37169, St6galnac6, Eng, Rabgap1, Zbtb26, Tnfaip6, Arl6ip6, Prpf40a, Gm13531, 4930440I19Rik, Psmc3, Gm13778, Slc35c1, Gm10804, ENSMUSG00000075020,
Prrg4, Elp4, Immp1l, Lin7c, Cdin1, Gm13977, Vps18, Zscan29, Ell3, Gm14018, Frmd5, Cops2, Galk2, Atp8b4, Tmem87b, Polr1b, AI847159, ENSMUSG00000086637, Itpa, Ap5s1, Mkks, Gm56450, Gm11759, Zfp1001, Apmap,
Mir1953, Nol4l, Raly, Pigu, Mir695, Procr, Nfs1, Romo1, Cnbd2, Scand1, Ppp1r16b, Srsf6, Sys1, Gm14302, Gm20458, Mims2, Lsm14b, Ythdf1, Arfgap1, ENSMUSG00000084033, Dnajc5, Polr3k, Rpl22l1, ENSMUSG00000103827, Gnb4,
Actl6a, Ndufb5, Mrpl47, ENSMUSG00000102715, Commd2, Serp1, Eif2a, Selenot, Gpr171, Dhx36, Gm26850, Lekr1, ENSMUSG00000097968, Ppm1l, Gm16000, ENSMUSG00000087902, ENSMUSG00000106508, Iqgap3, 1700113A16Rik, Ash1l, Dap3, Gba1, Gm15417, Ilf2, S100a6,
Pogz, Psmd4, Mcl1, Aph1a, Otud7b, Polr3gl, Nudt17, Acp6, Man1a2, Trim45, Mab21l3, Nras, Gm43149, Ptpn22, ENSMUSG00000106063, Rap1a, Chil5, Lamtor5, Rbm15, Gstm1, Gnai3, ENSMUSG00000088185, Gm43435, Clcc1, Extl2,
Slc30a7, Gm26358, Dnttip2, Sec24d, Gm43011, Gm42630, Elovl6, Gm35986, Rpl34, Gm42997, Ints12, Gstcd, Cenpe, Gm42822, Trmt10a, Mttp, Stpg2, Zzz3, Lrriq3, Fpgt, Lyn, Rab2a, Gm11874, Gm11929, 4930509K18Rik,
Kif24, Nudt2, Glipr2, Trmt10b, Dcaf10, Hemgn, Coro2a, Gm568, Erp44, Invs, Tex10, Abca1, ENSMUSG00000083735, ENSMUSG00000083979, Mup7, Rgs3, Aknaos, Ifna-ps1, Tusc1, Mysm1, ENSMUSG00000086251, Jun, 0610043K17Rik, Oma1, Usp24,
Scp2, Orc1, Prpf38a, Btf3l4, Kti12, Ttc39a, Ttc39aos1, Tal1, Nasp, Prdx1, Dmap1, Elovl1, Dnali1, Snip1, Mrps15, Adprs, Kpna6, ENSMUSG00000080597, Gmeb1, ENSMUSG00000077323, Gm28872, Dnajc8, Zfp593, Cnr2, Luzp1,
C1qc, ENSMUSG00000085823, 4930515B02Rik, Padi2, Necap2, Szrd1, Fbxo42, Dhrs3, ENSMUSG00000083473, Fbxo6, Gm13203, Park7, Vamp3, Phf13, ENSMUSG00000098385, Hes3, Rer1, Morn1, Slc35e2, Atad3a, Atad3aos, Mrpl20, Ttll10, Perm1, Gm42686,
Tmem243, Psmc2, Dnajc2, Snhg26, Hycc1, Fastk, Chpf2, Kmt2c, Dnajb6, ENSMUSG00000053121, Hadha, Hadhb, Agbl5, Ppm1g, Ppp1cb, Uvssa, Nelfa, Add1, Mir7036b, ENSMUSG00000085166, Nop14, Grk4, Htt, Jakmip1, Rab28,
Cpeb2, Gm43184, Lcorl, ENSMUSG00000105459, Anapc4, Tbc1d19, Stim2, Gm43628, Smim14, Gm43552, ENSMUSG00000107195, N4bp2, ENSMUSG00000106978, ENSMUSG00000106837, Atp10d, Gm43717, Fryl, C78283, Snora26, Dancr, Gm43416, Aasdh, Mkrn1-ps1, Ankrd17, Ppef2,
ENSMUSG00000089809, Enoph1, 5430416N02Rik, ENSMUSG00000098711, ENSMUSG00000098793, Gm42690, Lin54, Arhgap24, Aff1, Lrrc8d, Dr1, ENSMUSG00000072769, Golga3, ENSMUSG00000086247, Fbrsl1, Tfip11, ENSMUSG00000086054, Hnf1aos2, Cox6a1, ENSMUSG00000107288, Suds3, Rbm19, Oas1g, Rpl6, Gm26205,
Atxn2, Ppp1cc, Vps29, Rad9b, Fam216a, Gpn3, ENSMUSG00000080836, Kmt5a, Sfswap, ENSMUSG00000104873, Psph, Cct6a, Mir7228, Rasa4, Lrwd1, Alkbh4, Orai2, Fis1, Agfg2, Lamtor4, Zfp157, Dnaaf5, ENSMUSG00000086873, Ints15, Gm42501,
Bri3, Rpl21, N4bp2l2, Glcci1, Tmem209, Lncpint, Gm1401, Bpgm, Gm13862, Fmc1, Ndufb2, Gm16272, Clec5a, Trbv10, Trbv24, Trbv29, Fam131b, Aoc1, Gm26289, Rps8-ps3, Hottip, ENSMUSG00000099173, ENSMUSG00000099229, Avl9, Nt5c3,
Vmn1r4, Gm31520, A430010J10Rik, Il12rb2, Igkv17-127, Igkv10-96, Igkv10-95, Igkv8-21, Eif2ak3, Fabp1, Gm44175, Vamp8, Mat2a, Capg, Pole4, ENSMUSG00000079511, Ccdc142, Nagk, Snrnp27, Copg1, 4930512J16Rik, Slc41a3, Mrps25, Kbtbd8, ENSMUSG00000085413,
Foxp1, Sumf1, Bhlhe40, 0610040F04Rik, Edem1, Srgap3, Gm44081, Hrh1, Dcp1b, Rad52, ENSMUSG00000097831, Atp6v1e1, ENSMUSG00000108125, Apobec1, C3ar1, Clec4n, Lpcat3, Ptpn6, Itfg2, ENSMUSG00000098728, ENSMUSG00000107557, Gm19434, Art4, Arhgdib, C2cd5,
Stk38l, Tarm1, Leng1, Gm15929, Gm44580, Il11, Tmem190, Zfp628, Zfp28, Crxos, Nop53, ENSMUSG00000093249, Zfp541, Meis3, Zc3h4, Fbxo46, Relb, Arhgef1, B9d2, Hnrnpul1, Snrpa, Actmap, Blvrb, Zfp780b, Ifnl2,
Gm44702, Rasgrp4, Fam98c, ENSMUSG00000099098, Yif1b, Zfp260, 1700020L13Rik, E130208F15Rik, Lin37, Kmt2b, Mir3569, Ffar2, Gm17077, Fxyd5, ENSMUSG00000086184, Zfp619, Siglecg, ENSMUSG00000108783, Klk1b9, Gm44756, Klk1b14-ps, Klk1b4, Klk1, 1700028J19Rik, 2410002F23Rik,
Gm28496, Akt1s1, Tbc1d17, Mir707, Fuz, Rras, Gys1, Dhdh, Sphk2, Gas2, Rps12l1, Gm44830, E030018B13Rik, Mir6416, Mtmr10, Gm45212, Selenos, Gm45081, Gm44752, Adamts17, Slco3a1, ENSMUSG00000087896, Aen, Idh2, Wdr73,
Pde8a, Ap3b2, Tm6sf1, Gm45014, Stard5, Gm16638, Gm45838, Mesd, Gm49493, ENSMUSG00000109341, Zfand6, 2610206C17Rik, Gm45223, Ccdc90b, Ankrd42, Gm37008, Gm44633, Emsy, Ucp2, Art2a, Xntrpc, Rnf121, Xndc1, Or51h5, Or51k1,
Nlrp10, Eif3f, Tmem9b, 4930431P19Rik, Far1, Psma1, Snord14a, Rps13, Rexo5, Eri2, Mosmo, ENSMUSG00000097343, Ndufab1, Tnrc6a, Spns1, Nfatc2ip, Aldoa, Ino80e, Hirip3, Maz, ENSMUSG00000000486, Zfp688, Phkg2, Gm28198, Rnf40,
Cfap119, Fbxl19, Setd1a, Itgam, ENSMUSG00000108596, 2310057M21Rik, Acadsb, Ikzf5, Gm45785, Sirt3, Psmd13, Slc25a22, Rplp2, Tssc4, ENSMUSG00000109056, Arhgef7, Mcf2l, Atp7b, Alg11, Ap3m2, Kat6a, Lsm1, Bag4, Ash2l, Fnta,
Rnf170, Gm45692, Thap1, LOC139432820, Ppp2cb, ENSMUSG00000110015, Asah1, Ufsp2, Cfap96, Rwdd4a, Trappc11, Ing2, ENSMUSG00000074357, 2500002B13Rik, Gm20422, Atp13a1, Pgpep1, Mvb12a, Niban3, Colgalt1, Zfp617, Tpm4, Gm45406, Mmaa, ENSMUSG00000097174,
Otud4, Hhip, Asf1b, Gm10644, Mir8111, Dcaf15, Gm26887, Mir27a, Mir24-2, Mir23a, Gm26532, Mir3074-2, Nacc1, Lyl1, Orc6, ENSMUSG00000098534, Cnep1r1, Snx20, Gm45640, Psme3ip1, Rspry1, Ciao2b, Atp6v0d1, ENSMUSG00000104168, Nfatc3,
Zfp90, Atxn1l, Vac14, Znrf1, Mlycd, ENSMUSG00000097812, Gm27011, Zc3h18, Gm45894, Rpl13, ENSMUSG00000064450, Tubb3, Cog2, Ntpcr, Mmp13, Birc3, Jrkl, Ccdc82, Endod1, Panx1, Pin1, Raver1, ENSMUSG00000111497, Ilf3, Prkcsh,
Odad3, Zfp809, Zfp810, Zbtb44, St3gal4, Dcps, Tirap, Gm47633, Or8g50, Usp2, Vps11, Gm48292, Peak1, Gm47175, Snx33, Snupn, Neil1, Clk3, Ubl7, Sema7a, Bbs4, Parp6, ENSMUSG00000052143, ENSMUSG00000111180, Paqr5,
Map2k5, Map2k1, Dis3l, Plekho2, Trip4, Usp3, Rnf111, Rsl24d1, Atosa, Tmod3, Bcl2a1a, ENSMUSG00000111666, ENSMUSG00000056418, Copb2, ENSMUSG00000051074, Nphp3, Gm33054, Cpne4, Mrpl3, Pik3r4, Parp3, Rad54l2, Tusc2, Ifrd2, Ndufaf3,
ENSMUSG00000092915, ENSMUSG00000103103, Mir191, Ip6k2, Celsr3, Cdc25a, Lrrc2, Gm10030, Ccrl2, Ubp1, Glb1, Tmppe, Ccr1, Ccdc22, Gm36995, Tfe3, Gm23628, Lamp2, ENSMUSG00000089217, Mtmr1, Idh3g, Ssr4, Flna, Dkc1, Zfx,
Zc4h2, Rlim, Gm6285, Atp7a, Chm, Nap1l3, Srpx2, Nox1, Gla, Hnrnph2, ENSMUSG00000065719, Mageh1, 9530051G07Rik, Rragb, Gemin8, ENSMUSG00000087340, Rb1cc1, ENSMUSG00000090031, Gm38376, Eloc, D030040B21Rik, Paqr8, 6720483E21Rik, Tram2, Gm28287,
Tmem14a, Sdhaf4, ENSMUSG00000102495, Gm10222, Gm28439, Gm28438, Inpp4a, Tsga10, Gm26805, Rpl31, Rfx8, 1700066B17Rik, Il1r2, AI597479, Tgfbrap1, Tpp2, Tex30, Poglut2, Bivm, Gm28151, Gtf3c3, Sf3b1, Mob4, Sgo2a, Aox3,
Raph1, Icos, Ino80d, Ino80dos, Ndufs1, Klf7, Ccnyl1, Fzd5, Gm28845, Lancl1, Gm37930, ENSMUSG00000093843, Aamp, Pnkd, Speg, ENSMUSG00000104497, Mrpl44, Cul3, Mff, ENSMUSG00000097564, Atg16l1, Mroh2a, Ilkap, Otos, Gpr35,
Kif1a, Ing5, D2hgdh, St8sia4, ENSMUSG00000076999, Gm20302, Tnfrsf11a, Kdsr, Dbi, 3110009E18Rik, Ddx18, Dars1, Thsd7b, Dyrk3, Mdm4, Gm29257, Btg2, Ppfia4, Tmem183a, Ptprv, ENSMUSG00000104291, ENSMUSG00000103152, Cdc73, Gm37669, Dhx9,
Ier5, Prdx6, Vamp4, Gm37644, ENSMUSG00000088246, Mgst3, Nuf2, B4galt3, ENSMUSG00000073492, Ncstn, Copa, ENSMUSG00000092085, Ifi214, Mndal, Or6n1, Fh1, Exo1, Zbtb18, ENSMUSG00000101746, Adss2, Desi2, Drc8, Psen2, Gm37033, Gm37768,
Sde2, Ephx1, Trp53bp2, ENSMUSG00000073482, Spata17, Cenpf, Flvcr1, ENSMUSG00000097845, Gm37349, Slc30a1, Lamb3, Rmnd1, Dcph1, Mtrf1l, Ipcef1, Cnksr3, Lats1, Ginm1, B430219N15Rik, Shprh, Txlnb, Reps1, Ccdc28a, ENSMUSG00000096977, Slc35d3,
Map3k5, Pde7b, ENSMUSG00000097107, ENSMUSG00000097352, Vnn3, Arhgap18, Gm47693, Gm47485, Traf3ip2os1, Amd1, Ak9, 1700027J07Rik, Prep, Hace1, ENSMUSG00000112843, Pkib, Septin10, Sowahc, Sgpl1, Supv3l1, 4930507D05Rik, Ddx50, Herc4, ENSMUSG00000045391, Ctnna3,
Egr2, Ube2d1, ENSMUSG00000112433, Mier2, Ptbp1, E130317F20Rik, Arid3a, Abca7, Arhgap45, Midn, Gm15124, Gm15123, Mbd3, Btbd2, Mknk2, Mob3a, Dot1l, Timm13, Thop1, Eef2, Zfp873, ENSMUSG00000112110, Gm47561, Ckap4, Ric8b,
Scyl2, 1500026H17Rik, Ikbip, Apaf1, Lta4h, Hal, Ntn4, Gm3571, Nr2c1, Gm29684, 4930459C07Rik, Btg1, ENSMUSG00000111981, Gm19233, Ccdc59, Mettl25, Ppp1r12a, Zdhhc17, Osbpl8, Bbs10, Tph2, Cct2, Gm48410, Gm50454, Mir8104,
Cdk4, Tspan31, A730063M14Rik, Dtx3, F420014N23Rik, Dctn2, ENSMUSG00000040195, Ptges3, ENSMUSG00000111947, Baz2a, Rbms2, Ankrd52, ENSMUSG00000088393, Nabp2, Cdk2, Or9r7, Sf3a1, Ccdc157, Mtmr3, Zmat5, Uqcr10, Znrf3, Xbp1, Pold2, Ddx56,
Tmed4, Gm22123, Zpbp, Fignl1, Ppp3r1, C1d, Etaa1, ENSMUSG00000086468, Meis1, Spred2, Vps54, Ugp2, Gm12043, B3gnt2, Fancl, Vrk2, Cfap36, Snrnp25, Ubtd2, Kcnip1, Spdl1, Pttg1, Pwwp2a, Gm16034, Havcr2,
Trim41, Gm12195, Col23a1, Phykpl, Hnrnpab, Nhp2, Zcchc10, Il4, Gm17334, Pdlim4, Fnip1, Gm24198, ENSMUSG00000093341, Cdc42se2, Sap30l, 2010001A14Rik, Gm5038, Iba57, Guk1, Mrpl55, 2610507I01Rik, 4930412M03Rik, Drg2, Mapk7, Pigl,
Cenpv, ENSMUSG00000084020, Gm10428, Vamp2, Mpdu1, Mir1934, Tnfsf13, Gabarap, Mgl2, Clec10a, Bacc1, Pld2, ENSMUSG00000072768, ENSMUSG00000084139, Pimreg, Spns2, Ube2g1, Zzef1, Cyb5d2, Atp2a3, P2rx5, Or1p1, Pafah1b1, Ovca2, Mir22hg,
Rilp, Crk, Gm45027, Poldip2, Vma12, Tmem97, ENSMUSG00000085941, Adap2os, Rad51d, ENSMUSG00000064856, Appbp2, Appbp2os, Bcas3, Rad51c, Tex14, ENSMUSG00000084796, Srsf1, Gm11508, Coil, Chad, Acsf2, Abi3, Gngt2, Ube2z, Gm11532,
Scrn2, Kpnb1, ENSMUSG00000085586, ENSMUSG00000093004, Pip4k2b, Mir8102, Snora21, Rpl23, Lasp1, Fbxo47, Gm11630, Stard3, 1700003D09Rik, Mien1, Gm12352, Cdc6, Ccr7, Krt10, Stat5b, Stat5a, Rundc1, Gm27029, Ptges3l, ENSMUSG00000065251, Arl4d,
4930417O22Rik, Dusp3, Cfap97d1, Hrob, Ubtf, Arhgap27os3, Plekhm1, Nsf, Limd2, ENSMUSG00000075480, Ddx42, Ccdc47, 1810010H24Rik, Bptf, Nol11, Pitpnc1, Psmd12, Cog1, Nat9, Gm25364, Gga3, Mrps7, Wbp2, Trim65, Jmjd6,
Mettl23, Sec14l1, Pgs1, Cbx8, Chmp6, Tepsin, Ndufaf8, Gcgr, ENSMUSG00000084983, Cd7, Ogfod3, Hexd, Narf, Fn3krp, Dnmt3a, Dnajc27, Sf3b6, Ubxn2a, Matn3, Lpin1, Ywhaq, Gm4419, ENSMUSG00000057160, Klf11, Gm29541,
Gm33308, F730043M19Rik, Hdac9, ENSMUSG00000091007, Zfp277, Brms1l, Gm47645, Trappc6b, Pnn, Fancm, Gm47870, Klhdc1, Gm46355, ENSMUSG00000113707, Arid4a, 3110056K07Rik, Jkamp, L3hypdh, Gm33929, ENSMUSG00000114046, Snapc1, Gm39473, Fntb, Churc1, Zfp36l1,
ENSMUSG00000112545, Gm30025, Susd6, Gm47941, ENSMUSG00000064714, Rbm25, Entpd5, Bbof1, Aldh6a1, Lin52, Fcf1, Arel1, Pgf, Angel1, Dio2, Gm26512, Gm18621, ENSMUSG00000113196, Gm26839, Gm47208, Gm10433, Gm48296, Ccdc88c, Tc2n, Degs2,
ENSMUSG00000112971, Gm19605, Dync1h1, Gm35558, Exoc3l4, ENSMUSG00000097081, ENSMUSG00000113926, ENSMUSG00000103898, Nudt14, Ighv1-58, Ighv8-9, Zfp386, Gm5441, Calm5, Net1, ENSMUSG00000053499, Wdr37, Gm48374, ENSMUSG00000088609, Mtr, Rala, ENSMUSG00000113528, H2ac15, H2bc15, ENSMUSG00000105580,
H2bc22, H2ac22, ENSMUSG00000106281, H2bc9, H4c6, H1f2, H2ac5-ps, ENSMUSG00000106595, H2bc3, ENSMUSG00000082558, Scgn, Foxf2, 1700018A04Rik, ENSMUSG00000098266, Gm17083, Tubb2a, ENSMUSG00000100760, Txndc5, Gcm2, Nedd9, Gm26877, Tmem170b, Tbc1d7, Gfod1, Ranbp9,
Gm47460, ENSMUSG00000097375, Ecm2, Cks2, Gm37872, Hrh2, Mxd3, Ddx46, Ubqln1, Gm48432, Gm3604, ENSMUSG00000095876, Gm47602, Slc35d2, Gm47513, Cdc14b, 1810034E14Rik, Ctsl, Zfp369, Ptdss1, Mterf3, Gm17039, Gm28044, Zfp953, Zfp456,
Gm28041, Zfp429, Zfp874b, Zfp748, 9430065F17Rik, Gm48095, Zfp85, Med10, Ice1, Slc12a7, Trip13, Brd9, ENSMUSG00000112964, Zfp825, Gm49763, Gm47469, ENSMUSG00000077337, Lysmd3, Mir9-2, ENSMUSG00000102969, Ccnh, Rps23, Msh3, Dhfr, Zfyve16,
Tent2, ENSMUSG00000093106, F2rl2, Hexb, Enc1, Gm18134, Gm807, Ptcd2, Mrps27, Smn1, Rad17, ENSMUSG00000052293, ENSMUSG00000078941, Erbin, Trappc13, Trim23, Shld3, Gm15287, Slc38a9, Mrps30, ENSMUSG00000097411, Kctd6, Atxn7, Slc4a7, Ube2e1,
Ecd, Fam149b, Usp54, ENSMUSG00000099966, Pofut4, Ap3m1, Adk, Vdac2, Lrmda, Gm32307, Gm47920, ENSMUSG00000104183, Anxa11, Gm49616, Selenok, Dnah1, Gm49217, Ankrd28, Dph3, Oxnad1, Glud1, Shld2, Wapl, ENSMUSG00000115007, Gpr15lg,
Txndc16, Gpr137c, Gnpnat1, Dlgap5, Gm49156, Tep1, Gm26782, Osgep, Apex1, Gm49038, Rnase4, Mettl17, Gm16617, Mettl3, Or10g1b, Abhd4, Oxa1l, ENSMUSG00000115767, Prmt5, Psmb5, Acin1, 1700123O20Rik, Cebpe, Gm8894, Cpne6,
Mdp1, Cideb, Ift88, Xpo4, Fgf9, Cdadc1, Mtmr6, Mipep, Mipepos, Rnaseh2b, Ctsb, Fdft1, Mtmr9, Pinx1, Bnip3l, Chmp7, Egr3, Dok2, Mlnr-ps, Sucla2, Lrch1, Siah3, Vwa8, Naa16, ENSMUSG00000093684,
Sugt1, Pibf1, Dis3, Obi1, Gpc5, Gm18076, Tm9sf2, ENSMUSG00000085615, Card6, Gm49093, ENSMUSG00000095663, Gm37310, Golph3, 1810049J17Rik, Gm38341, ENSMUSG00000115568, Ropn1l, Gm49208, Gm49214, Fbxo43, Ubr5, Gm49312, Gm19303, Taf2, Zfp572,
Trib1, ENSMUSG00000097493, Gsdmcl2, Tmem71, Phf20l1, ENSMUSG00000093387, Ago2, Gm24787, Ly6c2, Zc3h3, Eef1d, Tigd5, Hsf1, Bop1, Dgat1, Catsperq, Cpsf1, Arhgap39, Myh9, Gm26329, Tst, Mpst, Mfng, Pla2g6, Tomm22,
Tab1, Ep300, ENSMUSG00000103520, L3mbtl2, Tob2, Gm49476, ENSMUSG00000076395, Cyp2d10, ENSMUSG00000098722, Siral2, Zbed4, Creld2, Alg12, Ppp6r2, Ncaph2, Lmf2, C230037L18Rik, Lrrk2, Zcrb1, Pphln1, Ano6, Slc38a2, Gm38144, Rapgef3, Pfkm,
Senp1, ENSMUSG00000097150, Asb8, Rnd1, Fkbp11, Kmt2d, Gm49442, Troap, Gm34284, Bcdin3d, Cox14, Gm17058, Cers5, Dip2b, ENSMUSG00000084688, Krt80, Gm35853, Eif4b, Espl1, Gm49479, ENSMUSG00000052414, Atf7, Atp5mc2, Mir688, Copz1,
Gm20695, Crebbp, Cdip1, Alg1, ENSMUSG00000087168, Gm25805, Tvp23a, Gm49960, Txndc11, Gm9961, Rrn3, Ntan1, ENSMUSG00000099314, Mpv17l, Pdxdc1, Prkdc, Mcm4, Dnm1l, Ube2l3, Gm49684, Iglv3, Klhl24, Vps8, Etv5, Dnajb11,
Tbccd1, Il1rap, Fam43a, Senp5, Pak2, Nrros, Tfrc, Osbpl11, Heg1, Slc49a4, Stfa2, Gsk3b, Gramd1c, Gcsam, Bbx, Cblb, Rpl24, Gm28037, Tomm70a, Filip1l, Bach1, Cfap298, ENSMUSG00000116607, Paxbp1, Son,
Cryzl1, Atp5po, ENSMUSG00000087190, Chaf1b, Vps26c, Dyrk1a, C2cd2, Zbtb21, Arid1b, 3300005D01Rik, Dynlt1b, Dynlt1c, Dynlt1f, Rsph3b, Gm49719, ENSMUSG00000023809, Rsph3a, Gm1604a, Qki, Zfp54, Zfp51, Gm49691, Gm7072, Flywch1, Gm16275,
Srrm2, ENSMUSG00000117488, Prss22, Kctd5, Traf7, Snord60, Rab26os, Msrb1, Mapk8ip3, Haghl, Stub1, Luc7l, ENSMUSG00000118107, Zbtb9, Gm50253, Ilrun, Gm49803, ENSMUSG00000002250, Kctd20, ENSMUSG00000117080, Srsf3, Gm16196, Pknox1, ENSMUSG00000093323, Zfp763,
Zfp101, Adamts10, Ndufa7, Rps28, Col11a2, Brd2, H2-Eb2, Lsm2, ENSMUSG00000073415, Vars1, Csnk2b, Gpank1, Cchcr1, Tcf19, Nrm, Mrps18b, Ppp1r10, 2410017I17Rik, H2-T7, Gm20452, Or2h1, ENSMUSG00000092556, Spats1, Vegfa, Mad2l1bp,
Polh, Xpo5, Pex6, Ccnd3, Tomm6, Tomm6os, Frs3, Trem1, Treml4, Gm5684, Zfp119a, Ranbp3, Gtf2f1, ENSMUSG00000109739, Fbxl17, Ppp4r1, Washc1, Zbtb14, ENSMUSG00000117069, Gm41611, Emilin2, Lclat1, Memo1, Yipf4, Ltbp1,
Qpct, Srsf7, Ttc39d, ENSMUSG00000096415, Thada, Gm18832, Rhoq, Msh6, Gm49992, Mettl4, 2700099C18Rik, Bambi, Gm7400, Mtpap, Svil, Zeb1, ENSMUSG00000063087, ENSMUSG00000117536, B4galt6, Trappc8, Sap130, Polr2d, Gm26533, Iws1, Stard4,
Epb41l4aos, Gm23639, Fam13b, Hspa9, Paip2, Gm50163, Sting1, Pura, Hdac3, Rell2, Dele1, 1700086O06Rik, Rbm27, Gm4013, Gm4840, Gm49971, 1700044K03Rik, Cep120, Csnk1g3, Gramd2b, Gm50237, Smim3, Csf1r, Txnl1, Fech,
Nedd4l, ENSMUSG00000114210, Sec11c, Seh1l, Gm26910, Ldlrad4, 4930546C10Rik, Mex3c, Ska1, Ctif, Epg5, 4931439C15Rik, Gm50209, Gm2176, ENSMUSG00000117888, Zfp516, ENSMUSG00000118152, Timm21, Fbxo15, Aldh3b1, ENSMUSG00000024869, Gm16312, Nudt8, 4833408A19Rik, Clcf1,
ENSMUSG00000117873, Brms1, Yif1a, Sf3b2, Gm50203, Map3k11, Pcnx3, Gm50315, Dpf2, Gm42067, Mrpl49, Fau, Atg2a, Gm50198, Rps6ka4, Naa40, Spindoc, Atl3, Tex54, Tmem179b, Eml3, Rom1, Mta2, ENSMUSG00000114220, Scgb1a1,
Gm50345, Fen1, Tmem258, Prpf19, Ms4a12, Ms4a6b, Ms4a3, Zfp91, Gm44505, Vps13a, ENSMUSG00000046388, Prune2, Gcnt1, Zfand5, Gda, Smc5, ENSMUSG00000068466, Ermp1, Il33, Prkg1, Sgms1os1, Rnls, Acta2, ENSMUSG00000117990, 1700122C19Rik,
Gm27042, Hps1, ENSMUSG00000092250, Btrc, ENSMUSG00000114673, Slk, Casp7, Ablim1, Pdzd8, Prdx3, Suv39h2, Cdnf, Msantd7, Hspa14, Fam107b, Nudt5, Cdc123, Upf2, ENSMUSG00000087485, Gm13293, Pfkfb3, Gm37894, Mrc1, ENSMUSG00000086340, Mir7655,
Arhgap21, Gm13375, Yme1l1, Mastl, Gm38383, Rabl6, Tmem141, Ubac1, Snora43, Surf2, Surf1, Adamts13, Mymk, Brd3, Ntng2, 6530402F18Rik, Set, Spout1, Prdm12, ENSMUSG00000085224, Ptges2, Slc25a25, Ttc16, Ptrh1, Lrsam1,
Hspa5, Fbxw2, Psmd5, Dab2ip, Pdcl, Gm13556, Gm13474, Qtman, Gm13479, Acvr1, Upp2, Wdsub1, Ly75, Gca, Galnt3, Gm28638, Fastkd1, Gm13632, Atp5mc3, Cerkl, Or4c119, Celf1, Traf6, Prr5l, Nat10,
D330050G23Rik, Fam98b, Rasgrp1, Srp14, Exd1, Ndufaf1, Mga, Snap23, Ctdspl2, Mageb3, Secisbp2l, Ciao1, Tmem127, ENSMUSG00000093203, Gm14009, Anapc1, Sirpa, Snrpb, Ddrgk1, Pank2, Lamr1-ps1, Prnp, Prn, Rassf2, Cds2,
Snrpb2, Gm11673, Dtd1, Nxt1, Csnk2a1, Tbc1d20, Gm27343, Bcl2l1, Hck, Tm9sf4, Kif3b, Asxl1, 2500004C02Rik, Dnmt3b, ENSMUSG00000079000, Pxmp4, Zfp341, ENSMUSG00000097602, Chmp4b, Trpc4ap, Uqcc1, Dlgap4, 4930405A21Rik, Ctnnbl1, Tti1,
Rprd1b, Ttpal, Serinc3, 0610039K10Rik, Trp53rka, Gm11462, Snai1, ENSMUSG00000092849, Pfdn4, Gm16796, Rtf2, LOC118568483, Rae1, Osbpl2, Slco4a1, Mrgbp, Gm22708, Tpd52l2, Prpf6, Gm25879, ENSMUSG00000088229, C030034L19Rik, Fabp5, E2f5, Ca13,
Cyp7b1, Cp, Ect2, 1700125G22Rik, Zmat3, Mfn1, Dcun1d1, ENSMUSG00000085655, Anxa5, 1810062G17Rik, Mir7009, Ccna2, Bbs12, Gm16114, Plk4, ENSMUSG00000105297, Slc7a11, ENSMUSG00000102895, Rab33b, Gm38000, ENSMUSG00000102510, Gm10293, Lhfpl6, Gm42901, Tsc22d2,
Siah2, 4930593A02Rik, Aadacl2fm1, Gm37488, Gmps, Schip1, Nmd3, Serpini1, Pdcd10, Etfdh, 4930579G24Rik, Map9, ENSMUSG00000074513, Gatb, ENSMUSG00000085527, Cd5l, Etv3, Hdgf, Smg5, Slc25a44, Ssr2, Gm43714, Clk2, Zbtb7b, Gm24046,
ENSMUSG00000105082, Tpm3, Snapin, Vps72, Sema6c, Cdc42se1, Prune1, Mindy1, Cers2, ENSMUSG00000093424, Arnt, Ensa, Rprd2, Mtmr11, Bola1, Gm15444, ENSMUSG00000106431, H2bc21, H2ac20, Rbm8a, 6330549D23Rik, Fmo5, Wars2, Cd2, Sike1,
Csde1, Rsbn1, Ppm1j, Cttnbp2nl, Cimap3, Strip1, ENSMUSG00000078604, Amigo1, Eeig2, ENSMUSG00000105371, Prmt6, Rnpc3, Slc72a1, Gm43158, Usp53, Gm43006, Alpk1, Sec24b, Ostc, Ppp3ca, Eif4e, Mir1956, ENSMUSG00000105396, Bcl10, 2410004B18Rik,
Prkacb, Adgrl2, Ifi44, ENSMUSG00000105023, Plekhf2, ENSMUSG00000083025, Mir684-2, Cdh17, Triqk, Nbn, Ccnc, Usp45, Tzmp1, Topors, Aptx, Aqp3, Ube2r2, Rmrp, Hint2, Ccin, Rnf38, 1700055D18Rik, Xpa, Alg2, Sec61b,
Mir1958, Nipsnap3b, Ptbp3, ENSMUSG00000046145, Tle1, C630043F03Rik, Kdm4c, ENSMUSG00000085482, Ttc39b, Plin2, Rps6, Mllt3, Gm12631, Ifna1, ENSMUSG00000054351, Cdkn2a, Gm23443, Plaa, Leprot, Slc35d1, Gm12730, Ttc4, Ndc1, Czib, Cpt2,
Tut4, Txndc12, Mob3c, Gpbp1l1, Akr1a1, Ccdc163, Mmachc, Mutyh, Toe1, Urod, Plk3, Ppih, Rims3, Zmpste24, Mfsd2a, ENSMUSG00000086443, Ppie, ENSMUSG00000087307, Ndufs5, Akirin1, Mycbp, Psmb2, AU040320, Ncdn, Tmem35b,
Tmem234, Eif3i, Zcchc17, Snrnp40, Nudc, Nr0b2, Cep85, Zpld2, Mtfr1l, Man1c1, Rsrp1, Gm12982, ENSMUSG00000085002, Nipal3, Stpg1, Hmgcl, Id3, Zfp46, Mir7018, ENSMUSG00000092909, Gm52956, Mrto4, Emc1, Ubr4, Rcc2,
Gm13059, Pdpn, Mtor, Lzic, Nmnat1, Eno1, Camta1, Dnajc11, Acot7, Nadk, Ssu72, Ccnl2, Tnfrsf18, Samd11, ENSMUSG00000111895, ENSMUSG00000105800, Gatad1, Cdk14, Speer4cos, Cd36, A630072M18Rik, Pmpcb, Orc5, 6030443J06Rik, Wdr86
